meiotic cell cycle process
Homo sapiens, Harmonizome dataset GO Biological Process Annotations 2015

A process that is part of the meiotic cell cycle. (Gene Ontology, GO_1903046)

Link: http://amigo.geneontology.org/amigo/term/GO:1903046
Set type: biological process

Genes (93):
- SYCP3 (synaptonemal complex protein 3)
- CCNB1IP1 (cyclin B1 interacting protein 1)
- ERCC4 (ERCC excision repair 4, endonuclease catalytic subunit)
- MLH1 (mutL homolog 1)
- FANCM (FA complementation group M)
- SPO11 (SPO11 initiator of meiotic double strand breaks)
- MSH5 (mutS homolog 5)
- TOP2A (DNA topoisomerase II alpha)
- FMN2 (formin 2)
- DMRTC2 (DMRT like family C2)
- MSH2 (mutS homolog 2)
- BRCA2 (BRCA2 DNA repair associated)
- RAD54B (RAD54 homolog B)
- TERB1 (telomere repeat binding bouquet formation protein 1)
- TEX11 (testis expressed 11)
- MLH3 (mutL homolog 3)
- HUS1 (HUS1 checkpoint clamp component)
- DAZL (deleted in azoospermia like)
- STRA8 (stimulated by retinoic acid 8)
- TUBG1 (tubulin gamma 1)
- BRDT (bromodomain testis associated)
- SLC2A8 (solute carrier family 2 member 8)
- RAD21L1 (RAD21 cohesin complex component like 1)
- SPIRE2 (spire type actin nucleation factor 2)
- RAD21 (RAD21 cohesin complex component)
- CDC25B (cell division cycle 25B)
- SGO1 (shugoshin 1)
- PLK1 (polo like kinase 1)
- MEIOB (meiosis specific with OB-fold)
- STRA13
- ACTR2 (actin related protein 2)
- KLHDC3 (kelch domain containing 3)
- TEX15 (testis expressed 15, meiosis and synapsis associated)
- SYCE1 (synaptonemal complex central element protein 1)
- FBXO5 (F-box protein 5)
- TOP2B (DNA topoisomerase II beta)
- BAG6 (BAG cochaperone 6)
- PSMD13 (proteasome 26S subunit, non-ATPase 13)
- MYH9 (myosin heavy chain 9)
- RAD51C (RAD51 paralog C)
- RAD51D (RAD51 paralog D)
- RAD1 (RAD1 checkpoint DNA exonuclease)
- P3H4 (prolyl 3-hydroxylase family member 4 (inactive))
- SGO2 (shugoshin 2)
- MEI4 (meiotic double-stranded break formation protein 4)
- MSH4 (mutS homolog 4)
- HUS1B (HUS1 checkpoint clamp component B)
- SYDE1 (synapse defective Rho GTPase activating protein 1)
- MOS (MOS proto-oncogene, serine/threonine kinase)
- RAD51B (RAD51 paralog B)
- PRDM9 (PR/SET domain 9)
- TRIP13 (thyroid hormone receptor interactor 13)
- FANCD2 (FA complementation group D2)
- ATM (ATM serine/threonine kinase)
- ESPL1 (extra spindle pole bodies like 1, separase)
- SYCP1 (synaptonemal complex protein 1)
- MSH3 (mutS homolog 3)
- REC8 (REC8 meiotic cohesin complex component)
- UBR2 (ubiquitin protein ligase E3 component n-recognin 2)
- ACTR3 (actin related protein 3)
- ASPM (assembly factor for spindle microtubules)
- M1AP (meiosis 1 associated protein)
- SYCP2 (synaptonemal complex protein 2)
- SYCE3 (synaptonemal complex central element protein 3)
- NDC1 (NDC1 transmembrane nucleoporin)
- SYCE2 (synaptonemal complex central element protein 2)
- RAD50 (RAD50 double strand break repair protein)
- SMC4 (structural maintenance of chromosomes 4)
- SPATA22 (spermatogenesis associated 22)
- RNF212 (ring finger protein 212)
- MSH6 (mutS homolog 6)
- HORMAD1 (HORMA domain containing 1)
- MEI1 (meiotic double-stranded break formation protein 1)
- ING2 (inhibitor of growth family member 2)
- DDX4 (DEAD-box helicase 4)
- DMC1 (DNA meiotic recombinase 1)
- CPEB1 (cytoplasmic polyadenylation element binding protein 1)
- MAEL (maelstrom spermatogenic transposon silencer)
- UBE2B (ubiquitin conjugating enzyme E2 B)
- SYCE1L (synaptonemal complex central element protein 1 like)
- MRE11 (MRE11 double strand break repair nuclease)
- CHTF18 (chromosome transmission fidelity factor 18)
- TEX12 (testis expressed 12)
- SPIRE1 (spire type actin nucleation factor 1)
- HSPA2 (heat shock protein family A (Hsp70) member 2)
- CKS2 (CDC28 protein kinase regulatory subunit 2)
- CCNA1 (cyclin A1)
- STAG3 (STAG3 cohesin complex component)
- HFM1 (helicase for meiosis 1)
- RAD51 (RAD51 recombinase)
- SMC2 (structural maintenance of chromosomes 2)
- AURKA (aurora kinase A)
- HORMAD2 (HORMA domain containing 2)
